Gene set: bicarbonate transport (GO:0015701)
Species: Danio rerio
Database: FishEnrichr library GO Biological Process GeneRIF Predicted zscore
Set type: genes predicted for the term from their co-expression with genes already linked to it

Genes (63):
igfbp2a, erbb3b, mavs, ihha, igfbp1a, lrp2a, agt, slc12a3, leg1.1, tfr2, eepd1, fgf19, ren, esr2b, cyp1a, met, hbaa1, hamp, dio1, slc16a7, cyp3a65, tm4sf4, zbtb4, ar, dio2,
clcn2b, maoa, fgf23, ush1c, cldn15lb, atp1a1a.5, cxcl12a, hnf1ba, leg1.2, rbp4, tfa, shbg, sod1, igf1, elovl5, angptl3, mlc1, gja1b, foxa2, aldh7a1, gpx4a, mpx, mttp, hsd17b4, apoa4b.1,
gcgra, pllp, f10, csad, sigirr, ezra, tm4sf5, aldh1l1, slc5a12, elovl2, slc1a2b, slc9a3.2, cat
